Disease: hydroxyprolinemia
Species: Rattus norvegicus
Database: Alliance of Genome Resources disease annotations
Description: An amino acid metabolic disorder that is characterized by elevated hydroxyproline levels, caused by a deficiency of the hydroxyproline oxidase enzyme resulting in deficient degradation of hydroxyproline, and that has material basis in homozygous or compound heterozygous mutation in the proline dehydrogenase-2 (PRODH2) gene on chromosome 19q13.
Identifier: DOID:0051100
Synonyms: 4-Hydroxy-L-Proline Oxidase Deficiency
Parent terms: is a autosomal recessive disease; is a amino acid metabolic disorder
Evidence codes: IEA electronic annotation

Associated genes (1):
- Prodh2 (proline dehydrogenase 2): implicated via orthology, IEA based on PRODH2 (Hsa)
